# absent primary ovarian follicles

Organism: Mus musculus
Source: Mouse Genome Informatics, Mammalian Phenotype annotations of single-gene genotypes

absence of the ovarian follicle that is characterized by the presence of a single layer of granulosa cells

Genes whose perturbation gives this phenotype (1):
- Sohlh1 (spermatogenesis and oogenesis specific basic helix-loop-helix 1): Sohlh1<tm1Rajk>/Sohlh1<tm1Rajk> PMID:16690745

Identifier: MP:0011126
Synonyms: absent folliculus ovaricus primarius
Parent terms: is a decreased primary ovarian follicle number
